Gene class: Skin - Inner root sheath cells (cell type enriched in tissue)
Species: Homo sapiens
Database: Human Protein Atlas

Genes (298):
PDAP1 KRT74 KRTAP10-11 PIRT SOHLH2 KRTAP17-1 LY6G6D AMTN SLC27A6 KRT25 HPCAL4 NPPC CAPN14 SCYGR8 KRTAP5-11 PPP2R1B KRT82 SERPINA3 KRTAP5-5 DPEP1 RBP2 MSX2 KRT83 KRTAP10-8 PLCD1
DLX2 CLDN17 CLEC2L KRT71 KRTAP12-1 ABCA4 SLC66A1 SLC5A8 CAPN12 HAGH TCF7 PLEKHG4B EHD3 SLC40A1 SLC16A9 KRTAP13-2 DNAJC6 FABP12 KCNH5 KRTAP19-4 MEIG1 LAMP5 CBLN2 ACOT7 KRT38
SRMS AMBN PPP1R2 KRT84 SERPINA1 KRTAP10-5 FHOD3 KRT36 ORMDL3 KRT81 LYG2 DNAH10 TRPM5 CAPSL EIF2B2 LYPD6 BMP8A KRT33A GJB2 CST1 TCHHL1 SST SSTR4 TGM6 SLC4A1
KRTAP5-7 HEPHL1 KRTAP19-5 GRP ASCL4 CHMP4B CPA6 KRTAP10-9 AGMAT MEST SCYGR6 DCSTAMP METAP2 CHRDL2 ARID3C SV2C SMPDL3B ENTPD3 FABP9 SLC5A10 MLLT11 SMTNL2 KRTAP10-7 TCHH SLC10A4
SCYGR7 TENM2 SH3GL3 PRSS53 TRIM64B ADAM7 CTXN1 PLB1 NR1I2 MYPN FYB2 CYFIP2 CYRIA UGT3A1 LGSN PRR9 SLC39A10 KRTAP23-1 ZNF365 RSPO2 GLRA2 BHLHE23 CIB2 LRRC15 KRTAP10-3
CAPN8 DLX1 ARSH CYP24A1 CRYBA4 KRT26 SLC7A11 MARCKSL1 HHIP LIX1 CFAP299 LAP3 LCE7A KRTAP12-2 FAM169A MSANTD7 GNG4 KRTAP5-3 FER1L6 SLC38A3 KRTAP10-12 FZD8 KRT28 CREG2 FGF5
KRT31 SPSB4 KRT32 PADI1 HOXC13 CACNG4 FOXE1 ZAR1 KRTAP10-2 SLC24A2 GJA3 KRTAP10-6 KIF5C SIGLEC10 CCNA1 SERPINA4 RNF182 KRTAP5-4 LINGO1 NUP210 C1orf94 KRT73 CPLX3 KRT75 OGDHL
ISM2 KRTAP29-1 CLDN19 ACTBL2 ERICH5 FRMPD1 GCAT OXCT2 DSG4 ANGPTL7 GPRC5D SERINC2 SLN KRTAP24-1 KRTAP26-1 RPH3A TAGLN3 CHST2 KRTAP5-1 MT4 ATG4B LPCAT3 KRT72 KRTAP5-6 OTOP2
SAMD5 RTKN2 DMBT1 KRTAP5-10 COPS9 KRTAP13-1 VSIG8 MYCN SLC7A8 FGF18 GJB6 GPR156 CALHM4 KRTAP5-2 DPF1 RIMS2 KRTAP10-1 SHH KRTAP16-1 MSI1 KRT86 KRTAP11-1 CLDN14 SCYGR10 CRYBB2
SSTR1 SP6 KRTAP19-3 SCYGR3 IFNE CALML3 RASL11B UNC5B EPYC CRNN DLX4 CRLF1 KRTAP10-10 SCYGR4 OR5M1 KRTAP12-3 BEST3 KRTAP19-1 FAM178B PADI6 KRTAP21-2 EPHA10 CSDC2 NEU2 CHRNB4
SHISA2 KRT85 AUNIP KRT39 KRTAP12-4 SLCO5A1 KRT40 NELL2 KRT37 FBP1 PLPPR5 IAPP S100A3 SLC1A6 LEF1 BEX2 KRTAP10-4 SLC30A3 CFAP57 PADI3 CGA KRT33B GPR37 BRS3 KLHDC8A
TEX15 KRT27 VRTN VGLL1 BAMBI MFSD6L KRTAP5-8 DLX3 CALCB DNASE1L2 ERVW-1 SCYGR2 KRT35 GABRA1 AK8 NYAP1 DRD5 POMC LGR5 PSORS1C2 WNK4 GRIA1 LRRC3B
